PCDHB13 (Homo sapiens): relations recorded in curated interaction databases

PCDHB13 interacts with CLEC4A (BioGRID) [PMID 33961781]; PCDHB11 (IntAct/BioGRID) [PMID 28514442, 33961781]; PCDHB3 (BioGRID) [PMID 33961781]; VIRMA (BioGRID) [PMID 29507755].